# steroid sulfotransferase activity

Organism: Mus musculus
Source: Gene Ontology annotations
Aspect: molecular function
Evidence codes: IDA direct assay; IEA electronic annotation; ISO sequence orthology

Catalysis of the reaction: 3'-phosphoadenosine 5'-phosphosulfate + a phenolic steroid = adenosine 3',5'-bisphosphate + steroid O-sulfate.

Genes annotated directly (4):
- Sult1a1 (sulfotransferase family 1A, phenol-preferring, member 1): enables, IEA; ISO
- Sult1e1 (sulfotransferase family 1E, member 1): enables, IDA PMID:9765259; IEA; ISO
- Sult2a1 (sulfotransferase family 2A, dehydroepiandrosterone (DHEA)-preferring, member 1): enables, IDA PMID:12639899; ISO
- Sult2b1 (sulfotransferase family, cytosolic, 2B, member 1): enables, IEA; ISO

Genes annotated directly: enables, ISO (7):
Sult2a6, Sult2a3, Sult2a2, Sult2a4, Sult2a5, Sult2a7, Sult2a8

Identifier: GO:0050294
Synonyms: steroid sulphotransferase activity
Parent terms: is a sulfotransferase activity
